Organism: Homo sapiens
Source: Enrichr library DisGeNET
Set type: genes associated with a disease
Resource: https://www.disgenet.org

Genes (26):
- ALB (albumin)
- ANKLE2 (ankyrin repeat and LEM domain containing 2)
- ASPM (assembly factor for spindle microtubules)
- ATM (ATM serine/threonine kinase)
- CDK5 (cyclin dependent kinase 5)
- CDK5RAP2 (CDK5 regulatory subunit associated protein 2)
- CDK6 (cyclin dependent kinase 6)
- CEP135 (centrosomal protein 135)
- CEP152 (centrosomal protein 152)
- CEP63 (centrosomal protein 63)
- CIT (citron rho-interacting serine/threonine kinase)
- COPB2 (coat protein complex I subunit beta 2)
- CPAP (centrosome assembly and centriole elongation protein)
- KIF14 (kinesin family member 14)
- KNL1 (kinetochore scaffold 1)
- MCPH1 (microcephalin 1)
- MFSD2A (MFSD2 lysolipid transporter A, lysophospholipid)
- OXA1L (OXA1L mitochondrial inner membrane insertase)
- PCNT (pericentrin)
- PHC1 (polyhomeotic homolog 1)
- PYCR2 (pyrroline-5-carboxylate reductase 2)
- SASS6 (SAS-6 centriolar assembly protein)
- SDR42E1 (short chain dehydrogenase/reductase family 42E, member 1)
- STIL (STIL centriolar assembly protein)
- TAF13 (TATA-box binding protein associated factor 13)
- WDR62 (WD repeat domain 62)

Gene set: Autosomal Recessive Primary Microcephaly
